Influenza A virus (A/X-31(H3N2)): curated Gene Ontology annotations
Source: UniProt-GOA
Evidence codes: ISS sequence or structural similarity

host cell cytoplasm (cellular component, GO:0030430)
- PA (Protein PA-X): located in, ISS

host cell nucleus (cellular component, GO:0042025)
- PA: located in, ISS
